negative regulation of signaling
Mus musculus, miEAA, miRPathDB GO Biological process mature

microRNAs (4):
mmu-miR-133b-3p, mmu-miR-151-3p, mmu-miR-378b, mmu-miR-463-3p
